Organism: Schizosaccharomyces pombe
Source: Gene Ontology annotations
Aspect: biological process
Evidence codes: ISO sequence orthology

Genes annotated directly (2):
- SPOM_SPAC11E3.12 (uncharacterized protein): involved in, ISO
- SPOM_SPCC417.16 (NADH:ubiquinone reductase complex subunit): involved in, ISO

Further genes annotated to more specific terms (29):
- bcs1
- cbp3
- cbp4 (protein Cbp4)
- cbp6
- cmc1
- cmc2
- coa1
- coa2
- coa3
- coa4
- coa5
- coa6
- cox1101 (rsm22-cox11 tandem protein cox1101)
- cox1102 (rsm22-cox11 tandem protein cox1102)
- cox14
- cox16
- cox17
- cox18 (protein Cox18)
- cox19 (Cu chaperone)
- cox20
- min8 (protein Min8)
- mss51 (splicing suppressor Mss51)
- mzm1 (chaperone protein Mzm1)
- pet117
- rcf1
- rcf2
- sco1 (copper chaperone Sco1)
- shy1
- SPOM_SPBP22H7.04 (uncharacterized protein)

GO term: cytochrome complex assembly
The aggregation, arrangement and bonding together of a cytochrome complex. A cytochrome complex is a protein complex in which at least one of the proteins is a cytochrome, i.e. a heme-containing protein involved in catalysis of redox reactions.
Identifier: GO:0017004
Parent terms: is a protein-containing complex assembly
Child terms with annotated genes: respiratory chain complex IV assembly (24); respiratory chain complex III assembly (5)
